Pathway: Protein Synthesis: Glutamine
Species: Homo sapiens
Database: SMPDB, Enrichment Map gene sets
Identifier: SMP0111862

Genes (80):
- RPL8 (ribosomal protein L8)
- RPL19 (ribosomal protein L19)
- RPL27 (ribosomal protein L27)
- RPS9 (ribosomal protein S9)
- RPL35A (ribosomal protein L35a)
- RPL38 (ribosomal protein L38)
- RPS19 (ribosomal protein S19)
- RPSA (ribosomal protein SA)
- RPL21 (ribosomal protein L21)
- RPL37 (ribosomal protein L37)
- RPL13A (ribosomal protein L13a)
- RPS10 (ribosomal protein S10)
- RPS8 (ribosomal protein S8)
- RPS2 (ribosomal protein S2)
- RPL7A (ribosomal protein L7a)
- RPS14 (ribosomal protein S14)
- RPL15 (ribosomal protein L15)
- QARS1 (glutaminyl-tRNA synthetase 1)
- RPS3A (ribosomal protein S3A)
- RPL13 (ribosomal protein L13)
- RPL26 (ribosomal protein L26)
- RPS5 (ribosomal protein S5)
- RPL3 (ribosomal protein L3)
- RPL22 (ribosomal protein L22)
- RPL39 (ribosomal protein L39)
- RPL18A (ribosomal protein L18a)
- RPS4X (ribosomal protein S4 X-linked)
- RPL17 (ribosomal protein L17)
- RPL18 (ribosomal protein L18)
- RPL14 (ribosomal protein L14)
- RPS27 (ribosomal protein S27)
- RPS25 (ribosomal protein S25)
- RPL41 (ribosomal protein L41)
- RPS6 (ribosomal protein S6)
- RPS28 (ribosomal protein S28)
- RPL28 (ribosomal protein L28)
- RPS7 (ribosomal protein S7)
- RPS24 (ribosomal protein S24)
- RPS29 (ribosomal protein S29)
- RPL7 (ribosomal protein L7)
- RPL12 (ribosomal protein L12)
- RACK1 (receptor for activated C kinase 1)
- RPS17 (ribosomal protein S17)
- RPS12 (ribosomal protein S12)
- RPL6 (ribosomal protein L6)
- RPS15A (ribosomal protein S15a)
- RPS23 (ribosomal protein S23)
- RPL5 (ribosomal protein L5)
- RPL24 (ribosomal protein L24)
- RPL23A (ribosomal protein L23a)
- RPL32 (ribosomal protein L32)
- RPLP0 (ribosomal protein lateral stalk subunit P0)
- RPL27A (ribosomal protein L27a)
- RPS11 (ribosomal protein S11)
- RPS13 (ribosomal protein S13)
- UBA52 (ubiquitin A-52 residue ribosomal protein fusion product 1)
- RPL36 (ribosomal protein L36)
- RPL11 (ribosomal protein L11)
- RPS18 (ribosomal protein S18)
- RPS26 (ribosomal protein S26)
- RPL10 (ribosomal protein L10)
- RPL30 (ribosomal protein L30)
- FAU (FAU ubiquitin like and ribosomal protein S30 fusion)
- RPL37A (ribosomal protein L37a)
- RPLP1 (ribosomal protein lateral stalk subunit P1)
- RPLP2 (ribosomal protein lateral stalk subunit P2)
- RPL9P8 (ribosomal protein L9 pseudogene 8)
- RPL31 (ribosomal protein L31)
- RPL36A (ribosomal protein L36a)
- RPS20 (ribosomal protein S20)
- RPL4 (ribosomal protein L4)
- RPS16 (ribosomal protein S16)
- RPL10A (ribosomal protein L10a)
- RPS15 (ribosomal protein S15)
- RPL29 (ribosomal protein L29)
- RPS3 (ribosomal protein S3)
- RPS21 (ribosomal protein S21)
- RPL34 (ribosomal protein L34)
- RPL23 (ribosomal protein L23)
- RPL35 (ribosomal protein L35)
